# responses

Organism: Homo sapiens
Source: Harmonizome dataset GeneRIF Biological Term Annotations
Set type: biological term
Association: gene-biological term associations from literature-supported statements describing functions of genes
Measurement: association by literature curation

Genes (1402):
NAB2, IL22, LILRB2, ZEB1, SESN3, CASP6, CTCF, PRKACA, HLA-A, CYP2D6, ST8SIA1, TAS1R1, CDKN1A, MIR106A, TRD, NR1I2, IFNL4, TNFRSF13B, PTGS2, P2RY12, CXCL12, CCL11, ENO2, AURKA, SLC22A1,
ADIPOR1, TGFBR2, LY96, CLEC4M, CXCL8, ZAP70, IGFBP1, SERPINB1, CYP2C9, ANO1, RASSF1, SLX4, RPS6KA5, CIB2, CIITA, ALOX5, EGR1, AGTR2, ELAC2, CS, USP11, GDF2, FLG, ANXA7, RNASE1,
CASR, CREG1, S1PR2, TRG, KITLG, HSPD1, LILRA6, RAF1, APOE, ULBP1, HMMR, CSF2, COL4A3, MAP3K8, CX3CR1, LTC4S, LPAR1, ERVK-7, CD226, MAP3K11, LAMP3, EPHB4, HTR2C, UNC93B1, NR3C2,
PLPP6, TFF2, GCG, PIN1, CHI3L1, SLC22A6, CUL5, IRF1, APLF, LILRA4, PLAUR, ANXA5, RXRA, HCRTR1, CCNB1, CHRNA7, NLRC5, HERC5, CCR7, PTPN22, SLC6A2, CD38, SBDS, MAPKAPK2, BMI1,
AGT, FAS, CCL2, CARD14, PRKAG3, MSH2, UPK3A, GP6, RGS13, CRADD, GPR143, MIR130A, FUS, LAMP1, DRD3, CD80, SLC44A4, CD207, MIR203A, LRRK2, PPM1D, MMP7, PXN, CD40LG, E2F1,
RORA, RPS3, PTGIR, DIABLO, CDR2, GNA14, VIM, ERCC1, LTA, MIR221, PADI2, RELA, BABAM2, IL23A, EGR3, WRN, TRPC5, VWF, ERCC6, GJA5, CLEC7A, ICOS, RUNX3, SLC39A8, DSG3,
IL9, BIRC5, LAT, FOXP4, SIRT6, IFI16, STAT2, TP53, BACH2, STMN1, C3, SENP2, CTTN, CD58, TXK, RARA, CYP2J2, GATA3, IL1A, TCF7L2, CD4, CD244, SPI1, REG4, IRAK1,
CXCL10, PML, ABL2, GALNT2, VLDLR, FLT1, YWHAZ, ACE, HAVCR2, APOA5, GNAS, HDAC9, DAB2, NPM1, CD2, CYLD, HSP90AB1, HCRT, NLRP3, ITPKC, CCN2, GRM6, VTN, DEPTOR, PTPN6,
GPR65, HSF1, PTK2, CEACAM8, AGER, TNFRSF6B, PLA2G2A, PDE4D, MITF, TOP2B, TLR6, PPIB, CLEC2B, TARDBP, TBX21, DLL4, GABRA2, ERBB4, CGAS, RIPK2, ERVW-1, CD151, TIPIN, SERPINA6, FREM1,
HNRNPA1, ITGB3, SYK, CTSG, HARS1, FSTL1, NFE2L2, RARB, TACR1, SIGLEC1, FBLIM1, SYF2, IL21R, TIGIT, PI3, IL17C, IFN1@, TLR1, PYY3, LPCAT2, PRMT1, PRTN3, SLC6A4, ROCK1, PRKD3,
BCL2L11, CACNA1C, PCGF2, PLCB3, XPA, MET, BIRC3, KCNJ11, IL10RB, NECTIN1, HLA-B, MSTN, MTHFR, EPHB2, TERT, NQO1, FCGR1A, LAG3, APCS, DIO2, PPARG, NACA, PLCG1, ANGPT2, TCL1A,
RPA1, MTA1, SGK1, TNFSF18, PPP3R1, F2, CCDC110, APLNR, KIT, ARAP3, CCR2, IL16, TLR2, FOXA1, ICAM1, BDNF, BRCA1, ITGA5, NPY, ADM, MAPK8, TRAF4, SUMO1, TAS1R3, GMFB,
MMP1, CLEC12A, ADD1, HLA-C, OLR1, EBI3, ANGPT1, SH2B1, CCL16, GBP5, CARD8, CD300C, GPX1, TOMM70, GPR55, CHUK, RETN, IFNAR1, C3AR1, EP300, ITGA4, ERBIN, DNMT3B, MAPK9, MC4R,
CASP8, PDGFRA, APP, SIGLEC8, NEWENTRY, MLH1, SLC13A3, CHRM3, HGF, GATA6, ESM1, ESR2, TEX101, BAX, TRIM23, CD5L, NPY4R, F10, ID2, ACAP1, IL2RA, ADCYAP1, PROC, AGTR1, APOH,
KLRB1, CTNNB1, LIN28B, KIR3DL1, TEC, NGF, SPHK1, ITGAL, S100A2, NOS1, CASP3, PTH1R, CD27, RET, TGM3, IL18, FLT3LG, S1PR5, INPP5D, PER3, EPAS1, GIP, PIK3CB, CD274, NLRP10,
AKT1, CRHR2, FCAR, CHEK2, TLR5, TIMELESS, HSP90AA1, CLDN4, IL5RA, RPS9, RNF11, FPR3, PTGDR, CCL20, POMC, BCR, MIR146B, AURKB, ALK, FAF2, ADAM15, MAP2K2, BPIFB1, MERTK, APOBEC3C,
ERBB2, SLC16A2, UIMC1, ITPKA, PIK3CA, BANF1, HTR1B, CREB1, IL19, MRC1, CD28, P2RX7, NR3C1, IGFBP3, ADM2, NPPB, TRPA1, IL7R, THRA, IGF1, LCN2, PTH, FRZB, MAPT, FKBP5,
DDX42, EPCAM, CD74, CXCL11, F13A1, AIRE, PLN, ACKR4, LRP6, CYP4A11, PRKD2, PTP4A2, PDYN, ITCH, DNMT1, F7, CFH, TLR9, S1PR1, DPP4, TNKS2, HMOX2, NR2C2, MAPK3, ITGB1,
DUSP4, MAVS, KCNQ1, CEACAM6, CR2, RTN4, MIR155, PLTP, TGM6, CDH1, ADIPOQ, PTPRC, CCND1, IRAK4, JAK1, PRKCQ, PKD2, NLRP1, ITGAV, MAGEA3, MIR26A2, ADGRE5, BCL2, GPNMB, ITGB2,
CCL3L1, PDGFRB, RASGRF1, DOK1, ADGRE2, MIR181B1, IL17F, PRAME, TNFSF13, IL6, IFNB1, SP1, PPP3CB, TGFBI, CARD9, RYR1, LRPAP1, TP63, RHOA, APOC3, EDNRA, CSPG4, HLA-DRB1, IL3, EPHX2,
MRE11, MIR20A, ACVRL1, DEFB4A, F2R, AHRR, PTGER2, KCNA3, EIF4E, TNC, MAPK1, KLK3, CD14, TNFAIP3, BAG6, MAP2K4, APEX1, ELANE, APOBEC3A, PRKCB, REN, PIK3CG, DSG1, SIGLEC5, IL2,
CD1D, ATOH1, ACTN3, CERS1, SOCS1, IL25, YBX1, FGF10, FOSL1, HTR1A, ZBTB17, ADRB2, IL13, ARHGEF11, MAP3K5, F2RL2, NAMPT, VAV3, SYP, MIR146A, THBS1, PIEZO1, RB1, FES, CYP27B1,
PRKCA, SIGMAR1, IL18R1, IRF5, EGF, CD300A, CCL18, WNT3A, NR1H3, HRAS, CXCR4, PTGER4, GNA15, CLCA1, CCL17, LGALS1, TERF2, IFNAR2, HLA-E, CIZ1, TNFRSF11B, CYTH1, SEMA4D, TNFSF10, EIF2AK3,
SLC12A1, SIGLEC14, PACSIN1, INSR, LPAR2, CHRNA2, SPRTN, PTGES, TACR2, SNRPE, LRRC70, CYBA, SET, DZIP3, CD36, FADS2, CALCRL, HMGA2, NRP2, CCR3, ADRA1A, ITGAX, FGF21, PTH2R, CCR5,
AHR, IRF3, MSH5, LEP, IER3, TXNRD2, NUCKS1, VASN, SLAMF1, HLA-G, LCP2, MAGEA6, WAS, MS4A2, ATM, MIR26A1, PDCD1LG2, ADCYAP1R1, SIRT1, FCGR3A, EIF2AK2, GPER1, VTCN1, C19orf48P, SMPD3,
IFIT1, VAV1, GSK3A, FGF7, PAEP, PPP1R1A, MDC1, HLA-DRB4, HRH4, TTK, GAL, SPACA3, TBK1, GLRA1, LTBP1, CREBBP, FCER2, HMGB1, TNFSF8, GPR83, LRRC19, CSF3, CLDN11, CD8A, ADRA1D,
IDS, CD47, ADORA3, OTUD5, CCKBR, SMAD3, PECAM1, LPAR5, MBL2, ALKBH5, CYP3A5, TNFRSF10B, MAPKAP1, TRPM8, BIRC2, SFTPA1, HMOX1, STAT4, IL37, GPRASP1, APOBEC3F, HNRNPK, RPL29, CD276, IL33R,
FCGR2A, GRIA1, CAV3, DRD2, CNN3, ENTPD1, SFTPD, PDCD4, GRIN1, CSK, MYLK, RASGRF2, NFKBIA, TREM1, BACE1, IAPP, CYP3A4, NUP98, SOX5, BRD2, CHRNB2, PIK3R1, FOLR1, PTAFR, MUC1,
MECP2, NCOA3, KCNH1, CD1B, HSPA4, GABRA6, SCN9A, TICAM2, MAP3K7, CD40, AKAP6, TFAM, TLR4, PSEN1, MX1, TIA1, PRELID1, P2RX1, ATG16L1, ATF4, PARK7, GNAL, MSR1, ELOC, CCL19,
TRPM2, CLEC4C, ITGA2, PIK3CD, F8, POLDIP3, CD48, COL17A1, MIR92B, GNAI3, DLL1, LBP, P2RY1, ADRA2C, C1QA, PLA2G4B, CLU, ICOSLG, NFATC1, F5, SIGIRR, RNF111, PANX1, HOXA9, ADAM17,
NR4A2, FANCD2, TNFRSF1B, TRIP11, DRD4, RIN3, ALOX15, TRPC3, FHL1, SERPINA1, IL1B, KIF11, NOX4, CPA3, CTNNAL1, ABL1, F3, SPARC, CHRNA6, ZNHIT1, MAP2K5, PSD, VPS39, TPD52, ANXA1,
VCAM1, CRP, KLRF1, CD83, GHSR, TRAF6, TLR3, RO60, PPARA, CFLAR, IL32, CST3, GREM1, GSK3B, CLEC2D, TLR10, CHRNB3, APOA1, OTUD7B, TRIM7, ING2, CD44, MYD88, CX3CL1, TNFSF11,
PIAS2, ADRB1, GNB3, FMOD, FOXP3, ESR1, EGLN2, ADRB3, COMT, NRROS, TCF7, STAT1, SFTPC, ETS1, LTBR, BIRC6, CEBPB, IL27, ABCB11, IL2RB, ABCG2, HBB, PTPRN, CEACAM1, C5AR2,
TGFBR1, GCK, RAC1, A2M, GLP1R, BRD4, VEGFA, CTSC, PDCD1, KRAS, APOB, MS4A1, MICA, SLC6A3, FBXO32, TNFAIP6, JUN, OPRM1, PTEN, CDKN2A, INS, FGG, CNR2, IL10RA, TGM2,
CRLF1, MYL2, RUNX1T1, KLF4, PTGER3, CSF2RA, KEAP1, SELP, UTS2, ORM1, REG1A, SERPINB8, TRAF3, PYCARD, TOPORS, ARF6, DTNA, GNAQ, CD55, FGF23, ISG15, CCL27, TOPBP1, RIPK1, ITPA,
LILRB4, GPR68, TNF, PTP4A3, STING1, TGFB1, TOM1, CHGA, NT5E, SENP1, IL12A, WT1, PGLYRP2, MC1R, ACP1, MAPK14, DNM1, BRIP1, NDUFA13, FGF2, VRK2, MED1, FMR1, HAVCR1, CCL26,
FH, JAK3, EPS8, CRH, PAPPA, ITGA2B, RPS6KB1, BIRC7, APOBEC3G, MIR145, TNFRSF10A, DDIT3, ASB3, UBXN11, LCK, NR4A1, STAT5B, MLANA, SLC26A3, IKBKG, GJA4, GNB5, IFNG, CLEC9A, E2F3,
IDO1, CDH13, LAMA5, HNRNPA2B1, SRC, TNFSF4, VDR, EGFR, CD70, NLRC4, LILRB1, CCL5, NTRK1, SMAD4, GAB3, ERN1, PRRT2, EDN1, HPSE, LYN, IL22RA1, IDDM7, CHGB, TBC1D10C, KIR2DL4,
RUNX1, BST2, H3-4, HUWE1, WASF1, CRYAB, HLA-DQB1, CYP24A1, P2RY14, SCAMP3, TGM1, AAMP, CALCA, GAB1, HSF2, CD200, BMPR1B, MIR21, RNASE3, KLF2, IL15, GRB14, TBXA2R, FLT3, NFAT5,
AVP, SGPL1, PROM1, PREX1, HTR2A, ADIPOR2, GP1BA, MUC16, CYP21A2, VRK1, SIGLEC9, HSPG2, MCPH1, GZMB, TP73, IRF7, PMS2, SECTM1, COPS5, PKD1, IFNL1, EZR, NCK1, BUB1, SMPD1,
SLC10A2, CASP12, CP, NOD1, AIPL1, USP15, APC, TAC1, S100A8, C5, IL21, HTRA1, HCRTR2, TPH2, LRPPRC, CCR1, EIF4EBP1, FN1, HLA-DMB, NOTCH1, MMP9, KISS1, CAT, CXCL16, PPP4C,
FBXL5, SOCS3, XBP1, THRB, TAS2R1, ACE2, SLC22A8, ADORA2A, FSHR, KLRK1, ORM2, CD46, IL13RA2, HLA-DPB1, LIF, RFC2, SETD7, LGALS9, S100A9, GJD2, NR1H4, CTAG1B, IFNGR1, IL7, ATR,
TXN, ETV6, RHOH, NRP1, PRKCE, TNFRSF8, PRLR, CXCR5, SLC30A8, TNKS, RAD9A, MATK, WNK1, SMAD2, FTO, CYP2E1, PRKCD, RUBCN, HDAC1, SIRPA, GABRA3, PPY, CASP5, IL2RG, HRH1,
TNFRSF18, BRAF, ALPK1, IFNL2, TAPBP, PTPN1, NCOA1, TAC4, IL4R, TIMD4, RYR2, BLK, TRB, MIR206, TSC2, GPBAR1, ATP6V0A1, GAST, TNFSF13B, ETS2, IFNL3, IL4, HIF1A, NPPA, PLSCR1,
IRS1, LACRT, VASP, SNCA, TYK2, ALB, MUC5AC, CTLA4, FCGR3B, HSPA5, SLC3A2, IRF8, ERLEC1, PRL, STC1, GPLD1, SELENOS, BSG, IL10, FCER1A, SERPINE1, MT1F, CD69, IGF1R, P2RY6,
SPX, NF1, MYLIP, CDH5, ADGRG1, COL4A1, ENC1, PPP3CA, FDCSP, HEY1, ANG, CD209, SPRR2A, IL5, CCL21, BCL10, DBI, HMGN1, OASL, MIRLET7B, ITK, CYP2C19, TRIM56, DEFB103B, SIAH2,
ADA, SOD1, FOXO3, LRP1, TLR8, WARS1, DUSP1, SMAD7, IL12RB2, MIR34A, OSCAR, CCR4, BTK, H2AX, CA9, NR1H2, SAA1, COL1A2, BTLA, CNR1, GJA1, CBLB, ESRRA, GPR37, MUC6,
SST, SPP1, OPN4, MAGEC1, UBASH3B, UGT1A1, OPRK1, GZMA, CAMK2G, AS3MT, HSPB1, SLPI, BECN1, MYC, KDR, NCR1, DRAM1, LAIR1, MIR9-1, TRIP6, FST, QKI, CBL, PTPN11, HLA-DRB3,
IFNA1, MIR320D1, TLR7, MIR132, KSR1, TPBG, CARD11, PDGFA, MAPK7, BDKRB2, PNOC, MIF, BCCIP, SHBG, MIR29A, HNF1B, ERRFI1, TNFRSF4, CYP2C8, OSBPL1A, CCK, SPANXB1, GHRL, S100A7A, LRRC4,
DOCK8, TRIM5, GLP2R, NR4A3, TFPI, LGALS3, IL12B, CCL4, TRAF2, C1QBP, CALR, CAV1, C5AR1, NOS2, TNFSF15, EMP2, PTPN2, NLRX1, GATA1, GPR4, CXCR3, IL1RN, RIGI, MYCN, OPRL1,
CXCL9, F2RL1, DDC, ITGA3, MTOR, EIF4E2, FLT4, BCL3, PROCR, XIAP, CEACAM3, IL1R1, IFIH1, SRSF3, PTX3, AKAP5, NOD2, MIR17, ANKRD2, CLEC4E, CRHR1, ZBP1, HRH2, OXT, ZC3HAV1,
TNFRSF14, ITGB4, BCAS3, NBN, CD200R1, OSM, ADRA2A, RARG, TSLP, RAD50, S100A4, FASLG, STAT3, CFTR, TICAM1, MC2R, CYSLTR2, ATF3, EMD, MOG, ARRB1, MFGE8, IFNA2, CANX, PPARGC1A,
HSP90B1, FCGR2B, IL33, PPBP, TRPM5, THBD, TRPV1, ABCC3, CCKAR, TSC1, ACKR1, GH1, PRKD1, DUOX1, PA2G4, CDC42, ITPKB, IL17A, FZD4, PARP1, PYY, LTF, TFAP2A, MMP14, IL15RA,
SHH, TYR, THPO, H2BC26, CSRP1, DBNL, TNFRSF17, CXCL14, STAT5A, PER1, PCBP2, MAOA, CHEK1, TAS2R43, KLK4, CD86, PLA2G10, CAMP, FGFR1, HCN4, PLEKHF2, ZC3H12A, PRDX2, AFP, TNFSF14,
TNNI3, CYBB, STAT6, FPR1, CDK8, DEFA1, AR, ABCB1, APLN, SSTR2, NFKB1, AKAP13, TAOK1, CPM, TUT1, MDM2, KIR2DS1, PELP1, PON1, TNFRSF1A, ANOS1, HSPH1, DEFB1, SLAMF7, DISC1,
TRPM1, SLC7A5, RNF113A, TYRO3, EFNB2, ASAH1, MIR200C, GHR, ADD2, CYP1A2, FPR2, EPHB6, RAP2A, IRAK3, UBE2I, MMP2, SIN3B, NOS3, AVPR1A, PGR, AXL, MAP2K1, SLC11A2, ARMS2, SCGB1A1,
RDH5, AICDA
